# regulation of developmental pigmentation

Organism: Xenopus laevis
Source: Gene Ontology annotations
Aspect: biological process
Evidence codes: IMP mutant phenotype; ISS sequence or structural similarity

Any process that modulates the frequency, rate or extent of the developmental process that results in the deposition of coloring matter in an organism.

Genes annotated directly (2):
- ralb.S (v-ral simian leukemia viral oncogene homolog B S homeolog): acts upstream of or within, ISS
- ralb.L (v-ral simian leukemia viral oncogene homolog B L homeolog): acts upstream of or within, IMP PMID:10328920

Further genes annotated to more specific terms (1):
hps4.L

Identifier: GO:0048070
Synonyms: regulation of pigmentation during development
Parent terms: is a regulation of pigmentation
Regulates: regulates developmental pigmentation
Child terms with annotated genes: regulation of eye pigmentation (1); positive regulation of developmental pigmentation (1)
